# positive regulation of mitophagy

Organism: Mus musculus
Source: Gene Ontology annotations
Aspect: biological process
Evidence codes: IDA direct assay; IEA electronic annotation; IMP mutant phenotype; ISO sequence orthology; ISS sequence or structural similarity

Any process that activates or increases the frequency, rate or extent of mitophagy.

Genes annotated directly (15):
- Ambra1 (autophagy/beclin 1 regulator 1): involved in, ISS; IEA; ISO
- Cers1 (ceramide synthase 1): involved in, IEA; ISO
- Dele1 (DAP3 binding cell death enhancer 1): involved in, IEA; ISO
- Eif2ak1 (eukaryotic translation initiation factor 2 alpha kinase 1): involved in, ISS; IEA; ISO
- Fbxo7 (F-box protein 7): involved in, ISO; IEA
- Htt (huntingtin): involved in, ISO; IEA
- Irgm1 (immunity-related GTPase family M member 1): involved in, IMP PMID:33510463; ISO
- Nod2 (nucleotide-binding oligomerization domain containing 2): involved in, IMP PMID:31919280
- Oma1 (OMA1 zinc metallopeptidase): acts upstream of or within, ISO
- Prkn (parkin RBR E3 ubiquitin protein ligase): involved in, ISO; IEA
- Slc25a4 (solute carrier family 25 (mitochondrial carrier, adenine nucleotide translocator), member 4): involved in, IDA PMID:31618756
- Slc25a5 (solute carrier family 25 (mitochondrial carrier, adenine nucleotide translocator), member 5): involved in, IDA PMID:31618756
- Stub1 (STIP1 homology and U-Box containing protein 1): involved in, ISS; ISO; IEA
- Ube2a (ubiquitin-conjugating enzyme E2A): involved in, IMP PMID:23685073; ISO
- Vdac1 (voltage-dependent anion channel 1): involved in, IEA; ISO

Genes annotated directly: involved in, ISO (4):
- Atg7 (autophagy related 7)
- Igtp (interferon gamma induced GTPase)
- Irgm2 (immunity-related GTPase family M member 2)
- Vps13d (vacuolar protein sorting 13D)

Further genes annotated to more specific terms (9):
Atp5if1, Cdc37, Gba1, Hdac6, Hk2, Huwe1, Mul1, Pink1, Tomm7

Identifier: GO:1901526
Synonyms: positive regulation of macromitophagy; up regulation of macromitophagy; up-regulation of macromitophagy; upregulation of macromitophagy
Parent terms: is a positive regulation of macroautophagy; is a regulation of mitophagy; is a positive regulation of autophagy of mitochondrion
Regulates: positively regulates mitophagy
Child terms with annotated genes: positive regulation of type 2 mitophagy (11)
